TMEM35A (Homo sapiens): relations recorded in curated interaction databases

TMEM35A interacts with ADIPOQ (IntAct/BioGRID) [PMID 32296183]; APP (BioGRID) [PMID 21832049]; BET1 (IntAct/BioGRID) [PMID 32296183]; C16orf92 (IntAct/BioGRID) [PMID 32296183]; CMTM5 (IntAct/BioGRID) [PMID 32296183]; COX20 (IntAct/BioGRID) [PMID 32296183]; CTSA (BioGRID) [PMID 32296183]; CXCL16 (BioGRID) [PMID 32296183]; CYB5B (IntAct/BioGRID) [PMID 32296183]; EHHADH (IntAct/BioGRID) [PMID 32296183]; FXYD6 (IntAct/BioGRID) [PMID 32296183]; GIMAP1 (IntAct/BioGRID) [PMID 32296183]; GOSR2 (IntAct/BioGRID) [PMID 32296183]; LNPEP (IntAct/BioGRID) [PMID 32296183]; MAPT (IntAct) [PMID 35063084]; MGLL (IntAct/BioGRID) [PMID 32296183]; ORMDL1 (IntAct/BioGRID) [PMID 32296183]; RPL7A (IntAct/BioGRID) [PMID 30021884]; RTP2 (IntAct/BioGRID) [PMID 32296183]; RUSF1 (IntAct/BioGRID) [PMID 32296183]; THBD (IntAct/BioGRID) [PMID 32296183]; TMEM106C (IntAct/BioGRID) [PMID 32296183]; TMEM120A (IntAct/BioGRID) [PMID 32296183]; TMEM14C (IntAct/BioGRID) [PMID 32296183]; TMEM201 (IntAct/BioGRID) [PMID 32296183].
TMEM35A interacts with TMEM222 (IntAct/BioGRID) [PMID 32296183]; TMEM229B (IntAct/BioGRID) [PMID 32296183]; TMEM243 (IntAct/BioGRID) [PMID 32296183]; TMEM42 (IntAct/BioGRID) [PMID 32296183]; TRIM55 (BioGRID) [PMID 31391242]; TRIM63 (BioGRID) [PMID 31391242]; TUBA8 (BioGRID) [PMID 32296183]; VAMP1 (IntAct/BioGRID) [PMID 32296183]; VAMP3 (IntAct/BioGRID) [PMID 32296183]; VAPA (IntAct/BioGRID) [PMID 32296183].